Round ear
Homo sapiens, DisGeNET, all sources

UMLS: C4021959
Class: Anatomical Abnormality

Score 0.1 to 0.3 (10):
ERF FBN1 MYH3 TNNI2 TNNT3 TPM2 TRPS1 TRIP12 ASXL2 NALCN
